Gene set: Fetal Development-L2-Kidney-Mesangial Cells
Species: Homo sapiens
Database: Enrichr library Azimuth 2023
Set type: marker genes of a cell type
Resource: https://azimuth.hubmapconsortium.org/

Genes (9):
PALLD, MEIS1, TNC, MEIS2, NR2F2, CCBE1, KIF26B, FLRT2, KIAA1217
